# activation-induced cell death of T cells (GO:0006924)

Organism: Rattus norvegicus
Source: miEAA, GO Annotations indirect mature

microRNAs (1):
rno-miR-200a-3p
